Organism: Homo sapiens
Source: Harmonizome dataset DisGeNET Gene-Disease Associations
Set type: disease
Association: gene-disease associations curated from genetic association studies
Measurement: genetic association by data aggregation from genome-wide association and other genetic association studies

Genes (24):
- STAR (steroidogenic acute regulatory protein)
- GNAS (GNAS complex locus)
- PGR (progesterone receptor)
- WT1 (WT1 transcription factor)
- ADM (adrenomedullin)
- AKT1 (AKT serine/threonine kinase 1)
- TNFRSF8 (TNF receptor superfamily member 8)
- CALB2 (calbindin 2)
- STK11 (serine/threonine kinase 11)
- MED12 (mediator complex subunit 12)
- NR5A1 (nuclear receptor subfamily 5 group A member 1)
- TFE3 (transcription factor binding to IGHM enhancer 3)
- LGR6 (leucine rich repeat containing G protein-coupled receptor 6)
- TGFBR3 (transforming growth factor beta receptor 3)
- FSHR (follicle stimulating hormone receptor)
- FOXL2 (forkhead box L2)
- ARX (aristaless related homeobox)
- SLC45A3 (solute carrier family 45 member 3)
- QRSL1 (glutaminyl-tRNA amidotransferase subunit QRSL1)
- TERT (telomerase reverse transcriptase)
- CDKN2A (cyclin dependent kinase inhibitor 2A)
- TP53 (tumor protein p53)
- DICER1 (dicer 1, ribonuclease III)
- LGALS3 (galectin 3)

Gene list: Sex Cord-Stromal Tumor
Link: https://www.disgenet.org/browser/0/1/0/C0206724
